Gene set: telomere
Species: Homo sapiens
Database: Harmonizome dataset GeneRIF Biological Term Annotations
Description: The terminal region of a linear chromosome that includes the telomeric DNA repeats and associated proteins. (Gene Ontology, GO_0000781)
Set type: biological term
Association: gene-biological term associations from literature-supported statements describing functions of genes
Measurement: association by literature curation

Genes (159):
ACD, ACE, AKT1, ALDH1B1, ALDH2, APEX1, APOB, APOE, AR, ATM, ATR, ATRX, B3GAT1, BCL2, BICD1, BLM, BRCA1, BRCA2, CAMP, CAVIN1, CBX1, CBX5, CDC25C, CDK1, CDKN1A,
CDKN2A, CGGBP1, CHIA, CIB1, CKAP4, CLPTM1, CLPTM1L, CNOT12, COIL, CRP, CSNK2A1, CSNK2A2, CTC1, CTCF, DCLRE1B, DDX11, DDX39A, DKC1, DUX4L1, EEF1A1, EGFR, ENGASE, EPO, ERBB2, ERCC1,
ERCC4, EXO1, FANCD2, FANCG, FBXO4, FEN1, FGF7, FMR1, FTO, FUS, GAPDH, GAR1, GNL3, GSTM1, H2AX, HMBOX1, HMGB1, HNRNPA1, HNRNPA3, IGF1, IGF2, IL15, IL1B, INHBA, ISG15,
JAK2, KL, LEP, LIG4, LMNA, LPL, MDC1, MDM2, MIR155, MIR34A, MMS19, MOV10, MRE11, MSH2, MYC, NBN, NEWENTRY, NOD2, NOP10, NOX4, ORC1, PARP1, PARP3, PCNA, PIF1,
PINX1, PLAUR, PML, POT1, PRKDC, PTGS2, RAD21, RAD50, RAD51, RAD51D, RAD9A, RARB, RB1, RECQL, RECQL4, RHO, RLIM, RNASEL, RPA1, RTEL1, RUNX1, S100A6, SCYL1, SETX, SFN,
SIRT1, SIRT6, SLX4, SMC5, SMC6, SMG6, STAG1, STAG2, STMN1, STN1, TELO2, TEN1, TERC, TERF1, TERF2, TERF2IP, TERT, TGFB1, TIMELESS, TINF2, TNKS, TOP3A, TP53, TPP1, TSN,
UCP2, UPF1, WRAP53, WRN, XRCC5, XRCC6, ZNF146, ZNF365, ZNF676
